# allergic bronchopulmonary aspergillosis

Organism: Homo sapiens
Source: Harmonizome dataset DISEASES Text-mining Gene-Disease Association Evidence Scores
Set type: disease
Association: gene-disease associations from automated text-mining of biomedical literature
Measurement: association by text-mining

An aspergillosis that involves an allergic reaction due to the spores of Aspergillus moulds (A. fumigatus), which colonizes the mucus in the airways causing inflammation. The disease has_symptom cough, has_symptom wheezing and has_symptom fever. (Human Disease Ontology, DOID_13166)

Genes (47):
FLNC, HHAT, SFTPA2, CFTR, SFTPA1, PLA2G2C, CD79A, CCL17, NPTN, EPX, CD4, SYPL1, PLA2G4C, FGGY, NUTF2, PLA2G5, CPE, IL4R, RPL3, YBX3, PDC, TNFSF4, BANF1, IL4, NCF2,
DNASE1, PLA2G2D, SERPINA4, MDH2, SFTPD, MDH1, MS4A2, IL5, CCL22, ALOX15, CSF2, RNASE3, MBL2, HLA-DQB3, CACNA1B, CCR3, CCR8, SLC7A11, PDCL, WNT10A, CYP3A4, CD276
